Organism: Homo sapiens
Source: Human Phenotype Ontology gene annotations

Genes with this phenotype in their diseases (2):
- HCN4 (hyperpolarization activated cyclic nucleotide gated potassium channel 4): sick sinus syndrome 2, autosomal dominant (OMIM:163800, 1/1)
- GNB2 (G protein subunit beta 2): sick sinus syndrome 4 (OMIM:619464, 2/11)

Phenotype: Chronotropic incompetence
Inability of the heart to increase its rate commensurate with increased activity or demand.
Identifier: HP:0033992
Parent terms: is a Abnormal cardiovascular system physiology
